Thigh hypertrophy
Homo sapiens, Human Phenotype Ontology gene annotations

Muscle hypertrophy affecting the thighs.

Identifier: HP:0003733
Synonyms: Increased thigh size
Parent terms: is a Muscle hypertrophy of the lower extremities

Genes with this phenotype in their diseases (2):
- FKRP (fukutin related protein): muscular dystrophy-dystroglycanopathy type B5 (OMIM:606612); autosomal recessive limb-girdle muscular dystrophy type 2I (OMIM:607155)
- POMT1 (protein O-mannosyltransferase 1): POMT1-related limb-girdle muscular dystrophy R11 (ORPHA:86812, frequent)
